Organism: Homo sapiens
Source: miEAA, NPInter mature

microRNAs (37):
hsa-miR-1208 hsa-miR-134-5p hsa-miR-141-3p hsa-miR-154-3p hsa-miR-155-3p hsa-miR-181a-3p hsa-miR-181b-5p hsa-miR-181c-3p hsa-miR-181d-5p hsa-miR-200a-3p hsa-miR-2053 hsa-miR-221-3p hsa-miR-26a-1-3p hsa-miR-26a-2-3p hsa-miR-29a-3p hsa-miR-3118 hsa-miR-3136-5p hsa-miR-4262 hsa-miR-4312 hsa-miR-449b-3p hsa-miR-452-3p hsa-miR-487a-3p hsa-miR-494-3p hsa-miR-498-5p hsa-miR-500a-3p
hsa-miR-513c-5p hsa-miR-514b-3p hsa-miR-543 hsa-miR-548d-3p hsa-miR-548u hsa-miR-548v hsa-miR-548x-3p hsa-miR-570-3p hsa-miR-615-3p hsa-miR-621 hsa-miR-630 hsa-miR-642a-5p

microRNA set: TOMM7
